Set: GOBP_REGULATION_OF_CELL_SHAPE
Species: Homo sapiens
Database: MSigDB 2026.2.Hs, GO biological process
Description: regulation of cell shape
Exact source: GO:0008360

Members (100):
- ALDOA (aldolase, fructose-bisphosphate A)
- ANXA1 (annexin A1)
- ARAP1 (ArfGAP with RhoGAP domain, ankyrin repeat and PH domain 1)
- ARHGAP15 (Rho GTPase activating protein 15)
- ARHGAP18 (Rho GTPase activating protein 18)
- ARHGEF18 (Rho/Rac guanine nucleotide exchange factor 18)
- ATP10A (ATPase phospholipid transporting 10A (putative))
- BAIAP2 (BAR/IMD domain containing adaptor protein 2)
- BAMBI (BMP and activin membrane bound inhibitor)
- C15orf62 (chromosome 15 open reading frame 62)
- CCL11 (C-C motif chemokine ligand 11)
- CCL13 (C-C motif chemokine ligand 13)
- CCL2 (C-C motif chemokine ligand 2)
- CCL24 (C-C motif chemokine ligand 24)
- CCL3 (C-C motif chemokine ligand 3)
- CCL7 (C-C motif chemokine ligand 7)
- CDC42EP1 (CDC42 effector protein 1)
- CDC42EP2 (CDC42 effector protein 2)
- CDC42EP3 (CDC42 effector protein 3)
- CDC42EP4 (CDC42 effector protein 4)
- CDC42EP5 (CDC42 effector protein 5)
- CFL1 (cofilin 1)
- COCH (cochlin)
- CRK (CRK proto-oncogene, adaptor protein)
- CSF1R (colony stimulating factor 1 receptor)
- DAPK3 (death associated protein kinase 3)
- DLG1 (discs large MAGUK scaffold protein 1)
- DMTN (dematin actin binding protein)
- DNMBP (dynamin binding protein)
- EPB41L3 (erythrocyte membrane protein band 4.1 like 3)
- EPS8 (EGFR pathway substrate 8, signaling adaptor)
- ERMN (ermin)
- EZR (ezrin)
- F11R (F11 receptor)
- FAM171A1 (family with sequence similarity 171 member A1)
- FES (FES proto-oncogene, tyrosine kinase)
- FGD1 (FYVE, RhoGEF and PH domain containing 1)
- FGD2 (FYVE, RhoGEF and PH domain containing 2)
- FGD3 (FYVE, RhoGEF and PH domain containing 3)
- FGD4 (FYVE, RhoGEF and PH domain containing 4)
- FGD5 (FYVE, RhoGEF and PH domain containing 5)
- FGD6 (FYVE, RhoGEF and PH domain containing 6)
- FGR (FGR proto-oncogene, Src family tyrosine kinase)
- FYN (FYN proto-oncogene, Src family tyrosine kinase)
- HCK (HCK proto-oncogene, Src family tyrosine kinase)
- HEXB (hexosaminidase subunit beta)
- HPN (hepsin)
- ITGB2 (integrin subunit beta 2)
- KDR (kinase insert domain receptor)
- KIT (KIT proto-oncogene, receptor tyrosine kinase)
- LPAR1 (lysophosphatidic acid receptor 1)
- MARK2 (microtubule affinity regulating kinase 2)
- MIR21 (microRNA 21)
- MKLN1 (muskelin 1)
- MSN (moesin)
- MYH10 (myosin heavy chain 10)
- MYH14 (myosin heavy chain 14)
- MYO10 (myosin X)
- NF2 (NF2, moesin-ezrin-radixin like (MERLIN) tumor suppressor)
- NHERF1 (NHERF family PDZ scaffold protein 1)
- P2RY1 (purinergic receptor P2Y1)
- PALM (paralemmin)
- PALM2AKAP2 (PALM2 and AKAP2 fusion)
- PALM3 (paralemmin 3)
- PALMD (palmdelphin)
- PARVA (parvin alpha)
- PARVB (parvin beta)
- PARVG (parvin gamma)
- PEAK3 (PEAK family member 3)
- PLXNB1 (plexin B1)
- PLXNB2 (plexin B2)
- PLXNB3 (plexin B3)
- PLXNC1 (plexin C1)
- PLXND1 (plexin D1)
- POPDC1 (popeye domain cAMP effector 1)
- PRAG1 (PEAK1 related, kinase-activating pseudokinase 1)
- PTK2 (protein tyrosine kinase 2)
- PTK2B (protein tyrosine kinase 2 beta)
- RAC1 (Rac family small GTPase 1)
- RAC2 (Rac family small GTPase 2)
- RAC3 (Rac family small GTPase 3)
- RASA1 (RAS p21 protein activator 1)
- RDX (radixin)
- RHOBTB1 (Rho related BTB domain containing 1)
- RHOBTB2 (Rho related BTB domain containing 2)
- RHOG (ras homolog family member G)
- S100B (S100 calcium binding protein B)
- SEMA3E (semaphorin 3E)
- SEMA4A (semaphorin 4A)
- SEMA4D (semaphorin 4D)
- SEPTIN7 (septin 7)
- SPTA1 (spectrin alpha, erythrocytic 1)
- SPTB (spectrin beta, erythrocytic)
- SYNE3 (spectrin repeat containing nuclear envelope family member 3)
- TAOK2 (TAO kinase 2)
- TBCCD1 (TBCC domain containing 1)
- TPM1 (tropomyosin 1)
- VEGFA (vascular endothelial growth factor A)
- VIL1 (villin 1)
- WDPCP (WD repeat containing planar cell polarity effector)
